PMC6905088 F8
Homo sapiens, Enrichr library PFOCR Pathways 2023

Study: PMC6905088
Set type: genes read from a pathway figure of a published paper
Resource: https://pfocr.wikipathways.org/

Genes (13):
CYP2B6, CYP2B10, CYP1A2, CYP2C39, CYP2C29, CYP2C9, CYP2D6, CYP2C65, CYP2C38, CYP2C8, CYP2C66, CYP2C19, CYP3A4
